Organism: Drosophila melanogaster
Source: Gene Ontology annotations
Aspect: molecular function
Evidence codes: IBA biological aspect of ancestor; IEA electronic annotation

Genes annotated directly (1):
- AMPdeam: enables, IEA; IBA

GO term: AMP deaminase activity
Catalysis of the reaction: AMP + H2O = IMP + NH4+.
Identifier: GO:0003876
Synonyms: adenylate deaminase reaction
Parent terms: is a adenosine-phosphate deaminase activity
